Organism: Rattus norvegicus
Source: miEAA, GO Annotations indirect mature

microRNAs (2):
- rno-miR-34a-5p
- rno-miR-542-3p

microRNA set: phospholipase binding (GO:0043274)
